Organism: Rattus norvegicus
Source: Rat Genome Database, Mammalian Phenotype annotations

Genes whose perturbation gives this phenotype (1):
- Ighm: PMID:21038471

Phenotype: decreased IgE level
less than normal immunoglobulin class E level
Identifier: MP:0002492
Synonyms: reduced IgE level
Parent terms: is a decreased immunoglobulin level; is a abnormal IgE level
